Organism: Homo sapiens
Source: MSigDB 2026.2.Hs, GO biological process

Members (9):
TNF, APOA4, CIDEA, MIR21, CD36, SRD5A1, IDI1, USP18, G6PC1

Gene set: GOBP_RESPONSE_TO_STILBENOID
response to stilbenoid
Exact source: GO:0035634
